Set: Myocardial Necrosis
Species: Homo sapiens
Database: Harmonizome dataset DisGeNET Gene-Disease Associations
Link: https://www.disgenet.org/browser/0/1/0/C1442837
Set type: disease
Association: gene-disease associations curated from genetic association studies
Measurement: genetic association by data aggregation from genome-wide association and other genetic association studies

Genes (28):
- ACE (angiotensin I converting enzyme)
- BCL2 (BCL2 apoptosis regulator)
- CRP (C-reactive protein)
- DECR1 (2,4-dienoyl-CoA reductase 1)
- DNAJC21 (DnaJ heat shock protein family (Hsp40) member C21)
- DUSP1 (dual specificity phosphatase 1)
- F10 (coagulation factor X)
- FGF23 (fibroblast growth factor 23)
- FST (follistatin)
- GJA1 (gap junction protein alpha 1)
- GLP1R (glucagon like peptide 1 receptor)
- IL6 (interleukin 6)
- LAMP2 (lysosome associated membrane protein 2)
- MAPK8 (mitogen-activated protein kinase 8)
- MB (myoglobin)
- MMP9 (matrix metallopeptidase 9)
- NPPA (natriuretic peptide A)
- NPPB (natriuretic peptide B)
- PRKCA (protein kinase C alpha)
- PRKCB (protein kinase C beta)
- PRRT2 (proline rich transmembrane protein 2)
- SBDS (SBDS ribosome maturation factor)
- SELE (selectin E)
- SERPING1 (serpin family G member 1)
- SRP54 (signal recognition particle 54)
- TGFB1 (transforming growth factor beta 1)
- TNNI3 (troponin I3, cardiac type)
- TSPO (translocator protein)
